# Cadmium Induces DNA Synthesis and Proliferation in Macrophages

Organism: Mus musculus
Source: PathWhiz, Enrichment Map gene sets
Note: members projected from human orthologs

Genes (12):
- Hras (Hras proto-oncogene, GTPase)
- Prkcb (protein kinase C, beta)
- Nfkb1 (nuclear factor of kappa light polypeptide gene enhancer in B cells 1, p105)
- Rela (Rela proto-oncogene, NFKB subunit)
- Plcb1 (phospholipase C, beta 1)
- Nfkbia (nuclear factor of kappa light polypeptide gene enhancer in B cells inhibitor, alpha)
- Mapk1 (mitogen-activated protein kinase 1)
- Prkca (protein kinase C, alpha)
- Itpr1 (inositol 1,4,5-trisphosphate receptor 1)
- Mapk3 (mitogen-activated protein kinase 3)
- Raf1 (Raf1 proto-oncogene, serine/threonine kinase)
- Map2k1 (mitogen-activated protein kinase kinase 1)

Identifier: PW109282
